Organism: Homo sapiens
Source: Harmonizome dataset GO Molecular Function Annotations 2025
Set type: molecular function
Association: gene-molecular function associations from curated gene annotations
Measurement: association by literature curation

Genes (11):
GABARAP, LHFPL3, SHISA7, JAKMIP1, PLCL2, AKAP5, GABARAPL2, TRAK1, TRAK2, ARFGEF2, GABARAPL1

Gene list: GABA receptor binding
Interacting selectively and non-covalently with the gamma-aminobutyric acid (GABA, 4-aminobutyrate) receptor. (Gene Ontology, GO_0050811)
Link: http://amigo.geneontology.org/amigo/term/GO:0050811
